PMC3087601__F1
Homo sapiens, Harmonizome dataset PFOCR Pathway Figure Associations 2024

Cellular and bacterial profiles associated with oral epithelium-microbiota interactions (Pathway Figure Optical Character Recognition, )

Study: PMC3087601
Link: https://pfocr.wikipathways.org/figures/PMC3087601__F1.html
Set type: pathway
Association: protein-pathway associations extracted from figures in published literature
Measurement: association by literature curation

Genes (13):
ATM, ATR, BUB3, CDC45, CDC6, CDK2, CDK7, MDM2, MYT1, PCNA, SI, SKP2, SMAD4
